Gene set: hlaa2
Species: Homo sapiens
Database: Harmonizome dataset GeneRIF Biological Term Annotations
Set type: biological term
Association: gene-biological term associations from literature-supported statements describing functions of genes
Measurement: association by literature curation

Genes (30):
- TARP (TCR gamma alternate reading frame protein)
- IL13RA2 (interleukin 13 receptor subunit alpha 2)
- ELAVL4 (ELAV like RNA binding protein 4)
- ERBB2 (erb-b2 receptor tyrosine kinase 2)
- CALCA (calcitonin related polypeptide alpha)
- SH3GLB2 (SH3 domain containing GRB2 like, endophilin B2)
- PTGS2 (prostaglandin-endoperoxide synthase 2)
- TRB (T cell receptor beta locus)
- NEWENTRY
- TAX1BP1 (Tax1 binding protein 1)
- MAGEC2 (MAGE family member C2)
- TP53 (tumor protein p53)
- IL2RG (interleukin 2 receptor subunit gamma)
- HLA-C (major histocompatibility complex, class I, C)
- HLA-B (major histocompatibility complex, class I, B)
- EPHB6 (EPH receptor B6)
- HLA-DRB1 (major histocompatibility complex, class II, DR beta 1)
- MLANA (melan-A)
- MUC1 (mucin 1, cell surface associated)
- PIWIL2 (piwi like RNA-mediated gene silencing 2)
- HLA-G (major histocompatibility complex, class I, G)
- HLA-E (major histocompatibility complex, class I, E)
- HLA-A (major histocompatibility complex, class I, A)
- ACTN4 (actinin alpha 4)
- EGFR (epidermal growth factor receptor)
- TRA (T cell receptor alpha locus)
- TNF (tumor necrosis factor)
- COTL1 (coactosin like F-actin binding protein 1)
- ARHGAP45 (Rho GTPase activating protein 45)
- ABCE1 (ATP binding cassette subfamily E member 1)
